# sarcoidosis, susceptibility to, 2

Organism: Homo sapiens
Source: GenCC gene-disease validity submissions

Genes (1):
- BTNL2 (butyrophilin like 2): limited (autosomal dominant, PanelApp Australia)

Identifier: MONDO:0012888
